Organism: Homo sapiens
Source: Rat Genome Database disease ontology annotations
Evidence codes: EXP inferred from experiment; IAGP association of genotype and phenotype; IMP mutant phenotype; ISO sequence orthology

Genes annotated directly (86):
- AGER (advanced glycosylation end-product specific receptor): ISO PMID:23594597
- AHR (aryl hydrocarbon receptor): EXP from CTD PMID:25724174
- AKR1B10 (aldo-keto reductase family 1 member B10): EXP from CTD PMID:25724174
- AKR1C2 (aldo-keto reductase family 1 member C2): EXP from CTD PMID:25724174
- ANXA1 (annexin A1): ISO PMID:23267026
- BCL2 (BCL2 apoptosis regulator): EXP from CTD PMID:25724174
- CASP8 (caspase 8): EXP from CTD PMID:25724174
- CCL2 (C-C motif chemokine ligand 2): ISO PMID:22679019
- CCL27 (C-C motif chemokine ligand 27): EXP from CTD PMID:25724174
- CCN2 (cellular communication network factor 2): EXP from CTD PMID:25724174
- CCR1 (C-C motif chemokine receptor 1): EXP from CTD PMID:25724174
- CD44 (CD44 molecule (IN blood group)): EXP from CTD PMID:25724174
- CD46 (CD46 molecule): IMP PMID:12055630
- CD86 (CD86 molecule): EXP from CTD PMID:25724174
- CLDN1 (claudin 1): EXP from CTD PMID:23136956
- CRHR1 (corticotropin releasing hormone receptor 1): EXP from CTD PMID:12631246
- CTLA4 (cytotoxic T-lymphocyte associated protein 4): ISO PMID:11348467
- CTSS (cathepsin S): EXP from CTD PMID:25724174
- CXCL14 (C-X-C motif chemokine ligand 14): EXP from CTD PMID:25724174
- CXCR3 (C-X-C motif chemokine receptor 3): EXP from CTD PMID:25724174
- CYP1A1 (cytochrome P450 family 1 subfamily A member 1): EXP from CTD PMID:25724174
- CYP1B1 (cytochrome P450 family 1 subfamily B member 1): EXP from CTD PMID:25724174
- DDIT3 (DNA damage inducible transcript 3): EXP from CTD PMID:25724174
- DEFB1 (defensin beta 1): EXP from CTD PMID:25724174
- DUSP1 (dual specificity phosphatase 1): EXP from CTD PMID:25724174 | treatment, ISO PMID:23076500
- ESR2 (estrogen receptor 2): severity, ISO PMID:18167605
- F11R (F11 receptor): ISO PMID:15343392
- FABP4 (fatty acid binding protein 4): EXP from CTD PMID:25724174
- FLG (filaggrin): EXP from CTD PMID:25724174
- FTH1 (ferritin heavy chain 1): EXP from CTD PMID:25724174
- G6PD (glucose-6-phosphate dehydrogenase): EXP from CTD PMID:25724174
- GCLC (glutamate-cysteine ligase catalytic subunit): EXP from CTD PMID:25724174
- GLB1 (galactosidase beta 1): EXP from CTD PMID:25724174
- GSR (glutathione-disulfide reductase): EXP from CTD PMID:25724174
- GSS (glutathione synthetase): EXP from CTD PMID:25724174
- GSTP1 (glutathione S-transferase pi 1): EXP from CTD PMID:25724174
- HDAC4 (histone deacetylase 4): EXP from CTD PMID:25724174
- HLA-DMA (major histocompatibility complex, class II, DM alpha): EXP from CTD PMID:18348411
- HMOX1 (heme oxygenase 1): EXP from CTD PMID:25724174
- HSP90AA1 (heat shock protein 90 alpha family class A member 1): EXP from CTD PMID:25724174
- HSPB1 (heat shock protein family B (small) member 1): EXP from CTD PMID:25724174
- ICAM1 (intercellular adhesion molecule 1): ISO PMID:20182448
- IGFBP2 (insulin like growth factor binding protein 2): EXP from CTD PMID:25724174
- IGFBP6 (insulin like growth factor binding protein 6): EXP from CTD PMID:25724174
- IL13 (interleukin 13): treatment, ISO PMID:19951958
- IL18 (interleukin 18): EXP from CTD PMID:25724174
- IL4 (interleukin 4): treatment, ISO PMID:12188032
- ING1 (inhibitor of growth family member 1): EXP from CTD PMID:25724174
- KDR (kinase insert domain receptor): ISO PMID:15500639
- KIF2C (kinesin family member 2C): EXP from CTD PMID:25724174
- KRT10 (keratin 10): EXP from CTD PMID:25724174
- KRT2 (keratin 2): EXP from CTD PMID:25724174
- KRT4 (keratin 4): EXP from CTD PMID:25724174
- LCN2 (lipocalin 2): EXP from CTD PMID:25724174
- LTA (lymphotoxin alpha): ISO PMID:11390430
- LTB (lymphotoxin beta): ISO PMID:11390430
- MLANA (melan-A): EXP from CTD PMID:25724174
- MMP10 (matrix metallopeptidase 10): EXP from CTD PMID:25724174
- MMP8 (matrix metallopeptidase 8): EXP from CTD PMID:25724174
- NQO1 (NAD(P)H quinone dehydrogenase 1): EXP from CTD PMID:25724174
- NQO2 (N-ribosyldihydronicotinamide:quinone dehydrogenase 2): EXP from CTD PMID:25724174
- NRG1 (neuregulin 1): EXP from CTD PMID:25724174
- OSM (oncostatin M): EXP from CTD PMID:25724174
- PI3 (peptidase inhibitor 3): EXP from CTD PMID:25724174
- PIR (pirin): EXP from CTD PMID:25724174
- PRDX6 (peroxiredoxin 6): EXP from CTD PMID:25724174
- PSMD12 (proteasome 26S subunit, non-ATPase 12): EXP from CTD PMID:25724174
- S100A8 (S100 calcium binding protein A8): EXP from CTD PMID:25724174
- SAA1 (serum amyloid A1): EXP from CTD PMID:15944321
- SELL (selectin L): ISO PMID:20182448
- SERPINB3 (serpin family B member 3): EXP from CTD PMID:25724174
- SERPINB4 (serpin family B member 4): EXP from CTD PMID:25724174
- SLC7A11 (solute carrier family 7 member 11): EXP from CTD PMID:25724174
- SOD1 (superoxide dismutase 1): EXP from CTD PMID:25724174
- SOD3 (superoxide dismutase 3): EXP from CTD PMID:17392825
- STOML2 (stomatin like 2): EXP from CTD PMID:25724174
- TLR4 (toll like receptor 4): EXP from CTD PMID:18725520
- TLR8 (toll like receptor 8): EXP from CTD PMID:25724174
- TNFSF9 (TNF superfamily member 9): EXP from CTD PMID:25724174
- TPSAB1 (tryptase alpha/beta 1): EXP from CTD PMID:25724174
- TXN (thioredoxin): EXP from CTD PMID:25724174
- TXNRD1 (thioredoxin reductase 1): EXP from CTD PMID:25724174
- UGT1A1 (UDP glucuronosyltransferase family 1 member A1): EXP from CTD PMID:25724174
- UGT1A6 (UDP glucuronosyltransferase family 1 member A6): EXP from CTD PMID:25724174
- VEGFA (vascular endothelial growth factor A): EXP from CTD PMID:25724174
- XRCC1 (X-ray repair cross complementing 1): susceptibility, IAGP PMID:23375119

Further genes annotated to more specific terms (219):
ABCA6, ACTL9, ADAM17, AICDA, ALDH2, APOE, ARMC9, ARTN, ASRGL1, ATP1A2, BDKRB2, BDNF, BMP6, C2, C3, CACNA1D, CALCRL, CARD11, CBR1, CCDC39, CCDC80, CCL11, CCL17, CCL19, CCL20,
CCL22, CCL24, CCL26, CCL5, CCR2, CCR3, CCR5, CD14, CD36, CD3D, CD40, CD80, CDK13, CDSN, CHD8, CIC, CIDEC, CISH, CLDN23, CMA1, CNTN3, COASY, COL6A5, CREM, CSNK2A1,
CTSC, CTSE, CUL4B, CX3CL1, CX3CR1, CXCL10, CXCL2, CYP4F22, DNAH11, DOCK8, EMB, EMSY, EP300, ETS2, F13A1, F2, FAS, FCGR2A, FCGR3B, FGL2, FLT1, FOXP3, FYB1, FZD6, GABBR1,
GRK2, GSTM1, GSTT1, HAVCR1, HAVCR2, HLA-DPA1, HLA-DPB1, HNMT, HSD11B1, HYDIN, IER3, IFI30, IFNG, IFNGR1, IFNL3, IGSF6, IL10, IL13RA1, IL13RA2, IL17A, IL17F, IL18BP, IL1A, IL1B, IL2,
IL21R, IL23A, IL25, IL2RA, IL31, IL32, IL33, IL4R, IL5, IL6, IPCEF1, ITGAM, JAM2, JAM3, KCND3, KCNJ11, KMO, KNG1, LRBA, MAPK8, MBL2, MC1R, MEOX1, MIR155, MIR21,
MKI67, MMP3, MMP9, MRC1, MS4A2, MXD1, NAA15, NAMPT, NAT1, NAT2, NCF4, NFE2L2, NFKBIA, NFKBIZ, NGF, NGFR, NINJ1, NLRC4, NOD1, NPSR1, NTRK1, NUMA1, OGG1, OR2B3, OSMR,
OVOL1, PCDH1, PDCD10, PHF11, PHIP, PHLDA1, PIM1, PLAT, PLAU, PLCB1, PMM2, POLE, PPARA, PPIA, PPP2R5D, PRDX4, PSTPIP1, QPCT, RAB32, RELB, RGS1, RNASE3, SAT1, SCN2A, SELE,
SELP, SETBP1, SETX, SHARPIN, SHOC2, SLC11A1, SLC2A3, SLC6A1, SLC7A5, SOCS1, SOCS2, SPINK5, SPP1, SPTBN4, SRRM2, ST6GAL1, STAC, STAT3, STAT4, STAT6, STXBP1, TAP2, TGFB1, TIMD4, TLR2,
TLR7, TMEM79, TMSB10, TNF, TNFAIP6, TNFRSF13B, TRAF3IP2, TRIM10, TRIM31, TRIM40, TRIO, TRPV3, TSLP, UPP1, VDR, VNN1, VNN2, WASL, ZNF365

Disease: contact dermatitis
A type of acute or chronic skin reaction in which sensitivity is manifested by reactivity to materials or substances coming in contact with the skin. It may involve allergic or non-allergic mechanisms.
Identifier: DOID:2773
Synonyms: contact dermatitides; contact dermatitis/eczema; Contact Eczema; contact hypersensitivities; Contact Hypersensitivity; Contact Sensitivities
Parent terms: is a dermatitis; is a Eczematous Skin Diseases
Child terms with annotated genes: irritant dermatitis (13); allergic contact dermatitis (207); occupational dermatitis (9); Eczema (25)
